inverted
Homo sapiens, Harmonizome dataset GeneRIF Biological Term Annotations

Set type: biological term
Association: gene-biological term associations from literature-supported statements describing functions of genes
Measurement: association by literature curation

Genes (63):
SPP1, HGF, TGFBR2, HRAS, BIRC5, MSX2, EGFR, SERPINB4, CDKN1A, PRKRA, BCL2, CD34, GSTA1, CASP3, DRD1, ABCB1, FOXP3, HFE, LGALS7, PLN, KDR, LGALS4, GSN, MVP, PTEN,
DIABLO, XIAP, TM7SF2, SLC11A2, COMT, SREBF2, POMT1, TOP2A, SLC9B2, LGALS3, ZBTB7A, MKI67, PAX3, INF2, SUMO2, FSCN1, CSTA, PDCD4, CDKN2A, APOA5, GABPA, SLC11A1, GSTA2, HNRNPA1, CD24,
FGFR3, HNF4A, CEBPA, VEGFA, TP53, CTSS, LMNB1, MTHFR, DCN, LGALS9, GSTT2B, DLEC1, CCL2
